chloride:bicarbonate antiporter activity (GO:0140900)
Homo sapiens, miEAA, GO Annotations indirect mature

microRNAs (64):
- hsa-miR-105-5p
- hsa-miR-1182
- hsa-miR-122-5p
- hsa-miR-1224-3p
- hsa-miR-124-3p
- hsa-miR-1244
- hsa-miR-1267
- hsa-miR-129-5p
- hsa-miR-1306-5p
- hsa-miR-130b-5p
- hsa-miR-143-5p
- hsa-miR-193b-5p
- hsa-miR-197-3p
- hsa-miR-26b-5p
- hsa-miR-3135b
- hsa-miR-3183
- hsa-miR-3187-3p
- hsa-miR-335-5p
- hsa-miR-3652
- hsa-miR-3663-5p
- hsa-miR-367-5p
- hsa-miR-3672
- hsa-miR-371a-5p
- hsa-miR-371b-5p
- hsa-miR-372-5p
- hsa-miR-373-5p
- hsa-miR-378a-5p
- hsa-miR-4423-5p
- hsa-miR-4430
- hsa-miR-4435
- hsa-miR-4454
- hsa-miR-4524a-3p
- hsa-miR-4524b-3p
- hsa-miR-4691-3p
- hsa-miR-4701-5p
- hsa-miR-4716-5p
- hsa-miR-4723-3p
- hsa-miR-4753-3p
- hsa-miR-4755-3p
- hsa-miR-4781-3p
- hsa-miR-494-3p
- hsa-miR-504-3p
- hsa-miR-5193
- hsa-miR-548s
- hsa-miR-5698
- hsa-miR-588
- hsa-miR-6131
- hsa-miR-616-5p
- hsa-miR-6499-3p
- hsa-miR-6501-5p
- hsa-miR-6727-3p
- hsa-miR-6769b-3p
- hsa-miR-6790-3p
- hsa-miR-6812-3p
- hsa-miR-6821-3p
- hsa-miR-6843-3p
- hsa-miR-6848-3p
- hsa-miR-6864-3p
- hsa-miR-7-5p
- hsa-miR-7111-3p
- hsa-miR-744-3p
- hsa-miR-7853-5p
- hsa-miR-802
- hsa-miR-8055
